Set: PMC5394545 F5
Species: Homo sapiens
Database: Enrichr library PFOCR Pathways 2023
Study: PMC5394545
Set type: genes read from a pathway figure of a published paper
Resource: https://pfocr.wikipathways.org/

Genes (20):
- TRA (T cell receptor alpha locus)
- IRF3 (interferon regulatory factor 3)
- LAMC1 (laminin subunit gamma 1)
- SHE (Src homology 2 domain containing E)
- TIRAP (TIR domain containing adaptor protein)
- TAB2 (TGF-beta activated kinase 1 (MAP3K7) binding protein 2)
- TLR9 (toll like receptor 9)
- TRAF3 (TNF receptor associated factor 3)
- MYO18B (myosin XVIIIB)
- CTSK (cathepsin K)
- CPO (carboxypeptidase O)
- LBP (lipopolysaccharide binding protein)
- IL6 (interleukin 6)
- CD4 (CD4 molecule)
- TOLLIP (toll interacting protein)
- CD6 (CD6 molecule)
- IRAK4 (interleukin 1 receptor associated kinase 4)
- TRAF6 (TNF receptor associated factor 6)
- FADD (Fas associated via death domain)
- RASIP1 (Ras interacting protein 1)
